GO term: laminin-311 trimer
Species: Rattus norvegicus
Database: Gene Ontology annotations
Description: A laminin complex composed of alpha3, beta1 and gamma1 polypeptide chains.
Identifier: GO:0005611
Synonyms: laminin-311 complex; laminin-6 complex; laminin-6A complex
Parent terms: is a laminin trimer
Aspect: cellular component
Evidence codes: IEA electronic annotation

Genes annotated directly (2):
- Lamb1 (laminin subunit beta 1): part of, IEA
- Lamc1 (laminin subunit gamma 1): part of, IEA
